Organism: Schizosaccharomyces pombe
Source: PomBase single-locus phenotype annotations

Genes whose perturbation gives this phenotype (1):
- git3 (G-protein-coupled receptor Git3): git3delta (deletion, Other) PMID:35171902

Further genes annotated to more specific terms (30):
mtf2, atp1, pmt1, rpl502, sum1, mss116, puf2, psk1, rpb4, mti2, ppr10, aal1, tsf1, aco2, sck2, rps23, cpc2, mrh5, sum3, tif1, tor2, int6, rpl2802, atp2, rpb7,
wis1, asc1, tif308, sty1, bot1

Phenotype: decreased translation
A cellular process phenotype observed in the vegetative growth phase of the life cycle in which the occurrence of translation is decreased.
Identifier: FYPO:0001798
Synonyms: decreased protein biosynthesis; decreased protein synthesis; decreased translation during vegetative growth; reduced translation
Parent terms: is a abnormal translation; is a decreased gene expression
Child terms with annotated genes: decreased mitochondrial translation (11); decreased cytoplasmic translational initiation (10); decreased cytoplasmic translation (14)
